# CDK16 (cyclin dependent kinase 16)

Organism: Homo sapiens
Source: KEA3, STRING.bind library
Content: physical partners from STRING

Interacting proteins (136):
- CDK12 (cyclin dependent kinase 12)
- ORC5 (origin recognition complex subunit 5)
- AARS1 (alanyl-tRNA synthetase 1)
- CCNA2 (cyclin A2)
- A1BG-AS1 (A1BG antisense RNA 1)
- CCNK (cyclin K)
- CDK4 (cyclin dependent kinase 4)
- CDC7 (cell division cycle 7)
- CUL1 (cullin 1)
- CKAP5 (cytoskeleton associated protein 5)
- PRKAA2 (protein kinase AMP-activated catalytic subunit alpha 2)
- ORC1 (origin recognition complex subunit 1)
- MCMDC2 (minichromosome maintenance domain containing 2)
- CDC45 (cell division cycle 45)
- CDC6 (cell division cycle 6)
- CDKN1C (cyclin dependent kinase inhibitor 1C)
- UBE2D3 (ubiquitin conjugating enzyme E2 D3)
- E2F1 (E2F transcription factor 1)
- CDKN1B (cyclin dependent kinase inhibitor 1B)
- FZR1 (fizzy and cell division cycle 20 related 1)
- RAB3IL1 (RAB3A interacting protein like 1)
- ANAPC10 (anaphase promoting complex subunit 10)
- MCM5 (minichromosome maintenance complex component 5)
- AURKB (aurora kinase B)
- BUB1B (BUB1 mitotic checkpoint serine/threonine kinase B)
- RPA4 (replication protein A4)
- MCM4 (minichromosome maintenance complex component 4)
- CDK5 (cyclin dependent kinase 5)
- CDC20B (cell division cycle 20B)
- MCM8 (minichromosome maintenance 8 homologous recombination repair factor)
- MCM9 (minichromosome maintenance 9 homologous recombination repair factor)
- SFI1 (SFI1 centrin binding protein)
- CDC23 (cell division cycle 23)
- TESK2 (testis associated actin remodelling kinase 2)
- PPP2CB (protein phosphatase 2 catalytic subunit beta)
- LONRF2 (LON peptidase N-terminal domain and ring finger 2)
- CACUL1 (CDK2 associated cullin domain 1)
- GIPC3 (GIPC PDZ domain containing family member 3)
- CNTRL (centriolin)
- CDKN1A (cyclin dependent kinase inhibitor 1A)
- CCNA1 (cyclin A1)
- TP53 (tumor protein p53)
- HSP90AA1 (heat shock protein 90 alpha family class A member 1)
- CNPPD1 (cyclin Pas1/PHO80 domain containing 1)
- CCND2 (cyclin D2)
- CCNT2 (cyclin T2)
- CEP97 (centrosomal protein 97)
- PLK2 (polo like kinase 2)
- UBE2D2 (ubiquitin conjugating enzyme E2 D2)
- SRSF12 (serine and arginine rich splicing factor 12)
- RB1 (RB transcriptional corepressor 1)
- AURKA (aurora kinase A)
- TONSL (tonsoku like, DNA repair protein)
- HSP90AB1 (heat shock protein 90 alpha family class B member 1)
- CCNB3 (cyclin B3)
- MCM6 (minichromosome maintenance complex component 6)
- AURKC (aurora kinase C)
- CCNC (cyclin C)
- CCNE2 (cyclin E2)
- PPP2R2A (protein phosphatase 2 regulatory subunit Balpha)
- SKP1 (S-phase kinase associated protein 1)
- PLK1 (polo like kinase 1)
- CCNYL1 (cyclin Y like 1)
- GIPC1 (GIPC PDZ domain containing family member 1)
- PSMC4 (proteasome 26S subunit, ATPase 4)
- CUL3 (cullin 3)
- CKS1B (CDC28 protein kinase regulatory subunit 1B)
- CCNE1 (cyclin E1)
- CDC27 (cell division cycle 27)
- ANAPC1 (anaphase promoting complex subunit 1)
- MCM3 (minichromosome maintenance complex component 3)
- WDR38 (WD repeat domain 38)
- KIF2A (kinesin family member 2A)
- CCNB1 (cyclin B1)
- CCNQ (cyclin Q)
- TDRD7 (tudor domain containing 7)
- MRE11 (MRE11 double strand break repair nuclease)
- KIF2C (kinesin family member 2C)
- CDK13 (cyclin dependent kinase 13)
- TRAP1 (TNF receptor associated protein 1)
- MCM2 (minichromosome maintenance complex component 2)
- E2F6 (E2F transcription factor 6)
- UBE2D4 (ubiquitin conjugating enzyme E2 D4)
- CCNY (cyclin Y)
- SPDYA (speedy/RINGO cell cycle regulator family member A)
- PLK3 (polo like kinase 3)
- CDK6 (cyclin dependent kinase 6)
- ORC2 (origin recognition complex subunit 2)
- STN1 (STN1 subunit of CST complex)
- CKS2 (CDC28 protein kinase regulatory subunit 2)
- MAD2L1 (mitotic arrest deficient 2 like 1)
- CCNB2 (cyclin B2)
- BUB3 (BUB3 mitotic checkpoint protein)
- RBL1 (RB transcriptional corepressor like 1)
- MELK (maternal embryonic leucine zipper kinase)
- CDC16 (cell division cycle 16)
- DBF4 (DBF4-CDC7 kinase regulatory subunit)
- CCNH (cyclin H)
- CSNK2B (casein kinase 2 beta)
- CDC20 (cell division cycle 20)
- ANAPC11 (anaphase promoting complex subunit 11)
- DYNC1H1 (dynein cytoplasmic 1 heavy chain 1)
- CCND3 (cyclin D3)
- E2F5 (E2F transcription factor 5)
- BUB1 (BUB1 mitotic checkpoint serine/threonine kinase)
- E2F3 (E2F transcription factor 3)
- DBF4B (DBF4B-CDC7 kinase regulatory subunit)
- RPA2 (replication protein A2)
- MAP3K21 (mitogen-activated protein kinase kinase kinase 21)
- PAFAH1B1 (platelet activating factor acetylhydrolase 1b regulatory subunit 1)
- GIPC2 (GIPC PDZ domain containing family member 2)
- PRKAA1 (protein kinase AMP-activated catalytic subunit alpha 1)
- CCNL1 (cyclin L1)
- CSNK2A2 (casein kinase 2 alpha 2)
- KIF1C (kinesin family member 1C)
- MCM10 (minichromosome maintenance 10 replication initiation factor)
- CCNL2 (cyclin L2)
- MCM7 (minichromosome maintenance complex component 7)
- PRMT5 (protein arginine methyltransferase 5)
- RBL2 (RB transcriptional corepressor like 2)
- E2F2 (E2F transcription factor 2)
- CLIP4 (CAP-Gly domain containing linker protein family member 4)
- ATM (ATM serine/threonine kinase)
- RAB3IP (RAB3A interacting protein)
- PLK4 (polo like kinase 4)
- KIF24 (kinesin family member 24)
- LRFN1 (leucine rich repeat and fibronectin type III domain containing 1)
- CCNT1 (cyclin T1)
- KIF13B (kinesin family member 13B)
- UBE2D1 (ubiquitin conjugating enzyme E2 D1)
- AARS2 (alanyl-tRNA synthetase 2, mitochondrial)
- PSMD6 (proteasome 26S subunit, non-ATPase 6)
- PIDD1 (p53-induced death domain protein 1)
- CCND1 (cyclin D1)
- IFT25 (intraflagellar transport 25)
- E2F4 (E2F transcription factor 4)
